# mitochondrial DNA depletion syndrome 20

Organism: Rattus norvegicus
Source: Alliance of Genome Resources disease annotations
Evidence codes: IEA electronic annotation

A mitochondrial DNA depletion syndrome characterized by variable neurogastrointestinal encephalopathy including severe gastrointestinal dysmotility, neurogenic bladder, muscle weakness and atrophy, headaches, stroke-like episodes, seizures, pyramidal signs, and learning difficulties or cognitive decline that has material basis in compound heterozygous mutation in the LIG3 gene on chromosome 17q12.

Associated genes (1):
- Lig3 (DNA ligase 3): implicated via orthology, IEA based on LIG3 (Hsa)

Identifier: DOID:0070451
Synonyms: LIG3-RELATED CONDITION; mitochondrial DNA depletion syndrome 20 (MNGIE type); mitochondrial neurogastrointestinal encephalomyopathy syndrome, LIG3-related; MTDPS20
Parent terms: is a autosomal recessive disease; is a mitochondrial DNA depletion syndrome; is a Mitochondrial DNA Depletion Syndrome, MNGIE Type
